SLC2A4RG (SLC2A4 regulator)
Homo sapiens, ChEA3 tissue library, cervix

Content: genes co-expressed with the factor in samples of this tissue

Co-expressed genes (300):
TRABD DVL1 ZNF628 DCAF15 TRIP6 NR2F6 RPUSD1 ARHGDIA ABCD1 ZNF598 MRPL12 NCLN CCDC61 CDC34 CPTP TMUB1 MRPL38 NSMF SCAF1 B4GALT2 NOC4L SSBP4 STRN4 COPE SACK1H
WDR18 TSPO U2AF2 SLC25A22 ZNF787 REXO1 PRMT1 CSNK1G2 MLST8 EMD MRPS12 MPND GMEB2 KLF16 NACC1 CDC42EP1 PTBP1 IRF2BP1 SAPCD2 TRAF7 PAQR4 PDF DOHH ERF SF3A2
RAVER1 FKBP8 FSCN1 HYAL3 CDR2L TEAD4 STRA13 HSPBP1 TTLL12 MIF FBRSL1 SLC10A3 PYCR1 SCAND1 AMH UBALD1 SAC3D1 ST6GALNAC4 SLC25A39 MZT2B RPL8 INO80E PTGES2 KHSRP NELFB
CAPN15 CHLSN TSR3 RASSF7 NT5DC2 FAM174C MAP2K7 NDUFA11 CYBA ENDOG ATG4D ZNF653 PEX14 DAZAP1 PRR7 PRR14 SAMD1 BBLN TIMM13 AKT1S1 MRPL4 GUK1 SNRNP70 RNF126 PCGF2
SLC75A1 TRIM28 IMPDH1 BCL2L12 SCYL1 FBXL15 COMTD1 METTL26 TMEM259 JOSD2 PLPPR2 TCF3 MAP3K10 KIF26A PEMT ACD MAP1S PUF60 PFN1 G6PD NFKBIL1 SIX2 DDA1 EXOSC4 SLC52A2
DCXR IFRD2 PDLIM7 AURKAIP1 DDX54 ZNF837 UBE2M TMEM160 ADAT3 TMEM250 OGFR PTOV1 FBXW5 CDKN2A DNAAF5 CTU1 HSF1 DPP7 CACTIN BRAT1 CLTB C1QTNF12 PWWP2B GRIN1 NR1H2
CRIP1 MADCAM1 SELENOO POLR2E TBL3 SLC25A10 SPSB3 POLD1 TMEM161A ZMYND19 ZC3H3 POLR2L YIPF2 TSPAN4 STX10 SSNA1 PIH1D1 TNK1 TMEM132A PRR22 RHOT2 GJD3 PRR12 YIF1A CTU2
GPR137 RAB11B MED25 ABHD8 REPIN1 LMF2 CCDC124 ZNF282 H1-10 PIN1 DDX39A RP11-5A19.5 RBM42 PPDPF SDF2L1 ZDHHC8 PACSIN3 PGP PNPLA2 GCAT BORCS6 VPS37C RPL18 PTPN23 FBRS
FAM222A SHARPIN RAC3 THOP1 SRRT ZYX RP4-583P15.15 BAX SETD1A ZNRF2P1 NDOR1 PUSL1 ADISSP HSPB1 MPV17L2 SAMD10 CDIP1 PELP1 CASKIN2 SH2B2 LRFN4 TK1 PPAN XAB2 MCAT
SGTA TAB1 ZNF579 FBXL16 NTHL1 ADRM1 ADAMTSL5 GALK1 TUSC1 EMC6 PKN3 ZNF865 NME3 C17orf100 SOX12 MRPS34 AXIN1 PPP1R14B TAF6 RNF44 MTA1 PITPNM1 HCFC1 YDJC CAVIN3
CCNO MNX1 CLIC3 R3HDM4 NUDT8 NMRAL1 NUDT1 CYC1 RHBDL1 LIME1 FPGS CBX4 PPP5C RAB40C SOX18 ADM5 USF2 ZNF524 MRPL28 PTMS AUP1 MLF2 ROGDI ZIC2 MPG
RPP25 FSTL3 FURIN DDX49 MSLNL ZDHHC12 KLC2 GJC2 ZNF768 TEDC2 FKBP2 CEP131 BEGAIN EDF1 BCL9L MBD3 RNPEPL1 IDH3G LRRC61 SNAPC2 LAGE3 ZGPAT BCAT2 TLX3 ELK1
